Phenotype: alpha'/beta' Kenyon cell
Species: Drosophila melanogaster
Database: FlyBase phenotype annotations (phenotypic class, or the anatomical structure affected)
Description: Mushroom body neuron that is born during the late-larval stage, after the gamma neurons (Lee et al., 1999). Its axon bifurcates at the anterior end of the pedunculus, projecting into the medial and vertical lobes (Lee et al., 1999). During the pupal stage, it remains largely the same and forms the alpha'/beta' lobes of the adult (Lee et al., 1999).
Identifier: FBbt:00100249
Synonyms: alpha'/beta' KC; alpha'/beta' neuron; KCa'b'; mushroom body alpha'/beta' neuron; mushroom body alpha-prime/beta-prime Kenyon cell; mushroom body alpha-prime/beta-prime neuron
Parent terms: is a Kenyon cell

Genes whose perturbation gives this phenotype (5):
- AGO1 (Argonaute-1): AGO1<Q127X> (somatic clone) PMID:24474768
- Atx2 (Ataxin-2): Atx2<X1> (somatic clone) PMID:40757879
- Dcr-1 (Dicer-1): Dcr-1<Q1147X> (somatic clone) PMID:24474768
- drosha (drosha): drosha<21K11> (somatic clone) PMID:24474768
- pasha (partner of drosha): pasha<KO> PMID:24474768
